Organism: Mus musculus
Source: MSigDB 2026.2.Mm, Mammalian Phenotype Ontology

Members (316):
Dock8, Foxp2, H2-K1, Akap9, Cd59a, 2810408A11Rik, Klk10, Il6st, Ppm1d, Crtam, Kif15, Fas, Il1r2, Runx1, Zscan10, Vtcn1, Dpp4, Unc93b1, Ackr4, Dicer1, Thbs1, Sh2b3, E2f1, Dcaf15, Ctla4,
Vsig4, Lair1, Cpm, Id3, Bmf, Ptpn22, Bcl11b, Nrde2, Prkdc, Hcfc2, Mmp20, Slco4c1, Mta1, Snrnp40, Nckap1l, Clip2, Mpg, Itgb2, Dcaf5, Btk, Dusp14, Il2rb, Irf8, Dck, Nfkb2,
Ccr4, Ncoa3, Il9r, Tcf12, B4galt3, Il2, Nup210, Pank2, Stat1, Bcl10, Ebi3, Siglec1, Havcr1, Polb, Ccr2, Arpc1b, Ccr7, Il17ra, Nfic, Mbd2, Zc3h12d, Tgfa, Zbtb7b, Casp8, Nod2,
Il10, Nxn, Reg3g, Nfil3, Slc6a4, Pik3r1, Ifng, Sh2d1a, Cd38, Rag1, Bsg, Pstpip1, Obox7, Pitx3, Parp1, Mtor, Stk17b, Il13ra1, Bcl11a, Tlr7, Spata31f3, Pip4k2c, Foxn4, Scarf1, Ctsl,
Hcn2, Gimap1, Cpap, Pi4ka, Mpp1, Tnfrsf9, Il17b, Timmdc1, Gmds, Nlrp3, Dnajc11, B2m, Rgs3, Agtpbp1, Grap, Bbc3, Jak3, Syk, Rwdd1, Hbs1l, Entpd7, Tap2, Ttll11, Itgal, Ifi44,
Slc39a3, Ebf1, Snap25, Sik3, Gpr15, Ciita, Elmo1, Npy1r, Dclre1c, Prkch, Cdk6, Mdm4, Xrcc5, Map4k5, Dusp4, H2-Aa, Asb7, Atm, Tbx21, Tom1l2, Mpzl2, Themis, Ptgdr, Btbd3, Spta1,
Lgals9, Cdkn2a, Psmb11, Usp17lc, Inpp5d, Zc3h12c, Epm2a, Tnk2, Pla2g2d, Cttnbp2, Sgsm1, Col3a1, Bcl3, Pax5, Nedd4, Ndfip1, Gk5, Arl4d, Ptpn6, Acsl3, Cd40lg, Rinl, Trp53bp1, Tnfsf12, Cd79b,
Usp42, Apoe, Hells, Spns2, Pik3cd, Arhgef1, Brd2, Nlrp1a, Cd8a, Fnip1, Cd8b1, Apbb1ip, Stk4, Spred1, Card11, Sox8, Mettl5, Bhlhe40, Pik3c2a, Zap70, Cblif, Cbfb, Prmt3, Ifnar1, Nrip1,
H2-Ab1, Dll1, Cxcr2, S1pr1, Rac2, Cd4, Anpep, Lig4, Lepr, Tnfrsf1a, Trex1, Ube3c, Fgl1, Card14, Rel, Clec4g, Ppp3cb, Cox14, Tnfaip3, Fbxo7, Cimap2, Abcg1, Siglech, Ltn1, C9orf72,
Cd48, Itgad, Pcsk9, Cd22, Rc3h1, Adrm1, Dbn1, Cd3e, Tnfrsf21, Lat, Ptprc, Cd19, Lmbr1l, Chd2, Cd28, Foxp3, Trim30a, Myct1, Ighg2c, Pdcd1, Prkcb, Pnp, Tmem127, Slc1a5, Krt1,
Tap1, Nrbp1, Wdr41, Aldh1l2, Dusp5, Dock2, Clock, Itk, Ccl2, Tmprss6, Tgfb1, Stat5b, Cd74, Smcr8, Ptpn13, Cd274, Unc13d, Hoxc13, Dnajc3, Rorc, Rasgrp1, Mmp9, Il36g, Sgpl1, Pdcd1lg2,
Klhl6, B4galnt3, Bcl2l11, Rras, Hmgn5, Blnk, Lag3, Trib2, Vav1, Tnf, Zbtb1, Itgam, Pclaf, Diaph1, Ier3, Bach2, Adcyap1, Duoxa2, Tnip1, Lgals2, Irf1, Plcg2, Il15ra, Mir155, Lgr5,
Siglecg, Ncf2, Dph6, Mospd2, Cog6, Ikzf1, H2-Oa, Tg, Nfkb1, Pepd, Zdhhc2, Col10a1, Nek8, Ppp5c, Il27, Nmt1

Gene set: MP_INCREASED_ALPHA_BETA_T_CELL_NUMBER
greater number of T cells that expresses an alpha-beta T cell receptor complex
Exact source: MP:0012764
